Organism: Homo sapiens
Source: Enrichr library BioPlex 2017
Set type: proteins that physically interact with the named protein or belong to its complex
Resource: http://bioplex.hms.harvard.edu/

Genes (25):
- TNFRSF1A (TNF receptor superfamily member 1A)
- TSPAN17 (tetraspanin 17)
- CDC50A (cell division cycle 50 P4-ATPase accessory subunit A)
- PCDHAC2 (protocadherin alpha subfamily C, 2)
- PCDHGB4 (protocadherin gamma subfamily B, 4)
- TLR5 (toll like receptor 5)
- IL20RB (interleukin 20 receptor subunit beta)
- CHRNA9 (cholinergic receptor nicotinic alpha 9 subunit)
- PCDHA3 (protocadherin alpha 3)
- PCDHGA5 (protocadherin gamma subfamily A, 5)
- EVA1C (eva-1 homolog C)
- GRPR (gastrin releasing peptide receptor)
- MCOLN3 (mucolipin TRP cation channel 3)
- ENTREP3 (endosomal transmembrane epsin interactor 3)
- CHRND (cholinergic receptor nicotinic delta subunit)
- SPINT2 (serine peptidase inhibitor, Kunitz type 2)
- TREML2 (triggering receptor expressed on myeloid cells like 2)
- ATP2B2 (ATPase plasma membrane Ca2+ transporting 2)
- PLXDC2 (plexin domain containing 2)
- PTGER3 (prostaglandin E receptor 3)
- SCN3B (sodium voltage-gated channel beta subunit 3)
- TMPRSS3 (transmembrane serine protease 3)
- FAM234B (family with sequence similarity 234 member B)
- CPNE5 (copine 5)
- SRPRB (SRP receptor subunit beta)

Gene set: DHRS7
